# regulation of Golgi organization

Organism: Saccharomyces cerevisiae S288C
Source: Gene Ontology annotations
Aspect: biological process
Evidence codes: IDA direct assay

Any process that modulates the frequency, rate or extent of Golgi organization.

Genes annotated directly (1):
- ARF1 (Arf family GTPase ARF1): involved in, IDA PMID:33788598

Further genes annotated to more specific terms (1):
- HRR25 (serine/threonine protein kinase HRR25)

Identifier: GO:1903358
Synonyms: regulation of Golgi organisation
Parent terms: is a regulation of organelle organization
Regulates: regulates Golgi organization
Child terms with annotated genes: regulation of vesicle fusion with Golgi apparatus (1)
